Organism: Candida parapsilosis CDC317
Source: Gene Ontology annotations
Aspect: biological process
Evidence codes: IEA electronic annotation

Genes annotated directly: acts upstream of or within, IEA (11):
- CDC14 (phosphoprotein phosphatase)
- CPAR2_105390 (triacylglycerol lipase)
- CPAR2_300890 (tyrosine/serine/threonine protein phosphatase)
- CPAR2_501760 (uncharacterized protein)
- CPAR2_805270 (phosphatidylinositol-3-phosphatase)
- CPP1 (tyrosine/serine/threonine protein phosphatase)
- PTP1 (tyrosine protein phosphatase)
- PTP2 (tyrosine protein phosphatase)
- SIW14 (putative tyrosine protein phosphatase)
- TEP1 (putative phosphatidylinositol-3,4,5-trisphosphate 3-phosphatase)
- YVH1 (tyrosine protein phosphatase)

Further genes annotated to more specific terms (5):
MIH1 PTC5 PTC1 PTC6 PTC2

GO term: dephosphorylation
The process of removing one or more phosphoric (ester or anhydride) residues from a molecule.
Identifier: GO:0016311
Parent terms: is a phosphate-containing compound metabolic process
Child terms with annotated genes: protein dephosphorylation (12)
